# calcium channel complex

Organism: Gallus gallus
Source: Gene Ontology annotations
Aspect: cellular component
Evidence codes: IBA biological aspect of ancestor; IEA electronic annotation; TAS traceable author statement

An ion channel complex through which calcium ions pass.

Genes annotated directly (6):
- ANXA2 (annexin A2): part of, TAS PMID:11696438; IEA
- ANXA5 (annexin A5): part of, TAS PMID:11696438; IEA
- ANXA6 (annexin A6): part of, TAS PMID:11696438; IEA
- RYR2 (ryanodine receptor 2): part of, IBA; IEA
- RYR3 (ryanodine receptor 3): part of, IBA
- SESTD1 (SEC14 and spectrin domain containing 1): colocalizes with, IEA

Genes annotated directly: part of, IEA (19):
ANXA8L1, ANXA13, TRPV6, AKAP6, MCU, ANXA1, PKD1, PTPA, MICU1, ANXA10, PKD2L1, ANXA4, ANXA7, MICU2, CALM1, ANXA11, PDE4D, TRPC5, TRPC4

Further genes annotated to more specific terms (27):
A0A8V0YMA3 C1orf101 CACHD1 CACNA1A CACNA1B CACNA1C CACNA1D CACNA1E CACNA1F CACNA1G CACNA1H CACNA1I CACNA1S CACNA2D1 CACNA2D2 CACNA2D3 CACNB1 CACNB2 CACNB4 CACNG1 CACNG2 CACNG4 HSPA2 LOC107050029 LOC107050760
MICU3 SMDT1

Identifier: GO:0034704
Parent terms: is a cation channel complex
Child terms with annotated genes: voltage-gated calcium channel complex (26); uniplex complex (4)
